Organism: Mus musculus
Source: miEAA, miRTarBase mature

microRNAs (1):
mmu-miR-124-3p

microRNA set: Rac1
